Organism: Mus musculus
Source: singleCellBase
Tissue: Blood

Markers, PMID 32286228 (1):
- Higd1b (HIG1 domain family, member 1B)

Cell type: Mural cells, Blood
Papers: Single cell transcriptomics identifies a unique adipose lineage cell population that regulates bone marrow environment
